Organism: Homo sapiens
Source: ChEA3 tissue library, all tissues
Content: genes co-expressed with the factor in samples of this tissue

Co-expressed genes (300):
OPRK1, ARHGAP20, AC124312.1, CTC-325H20.7, TECTB, BNIP3P10, C1GALT1P2, FLRT3, RP11-317B17.4, TAGLN3, FZD3, LPL, HNRNPA3P15, RP4-613B23.5, SRGAP3, SNURF, NOVA1, ANKRD29, EPCIP, AC096579.13, CES5AP1, ZNF649, RP11-346C16.1, SNRPGP4, BRSK2,
CCNT2, ST6GALNAC5, BEX3, MRPS17P1, AC116050.1, TMEM229A, IFT56, FOXN4, MSANTD3-TMEFF1, RP3-511B24.5, SYT11, ABI2, FLRT2, NBEAL1, DRAXIN, SSBP3, RP4-614C10.1, VANGL2, GPLD1, CTA-253N17.1, CDH2, PET100, ALLC, NLGN4Y, RCN2,
NKAIN1, COXFA4, KCTD7, RP11-177A2.5, RBP1, SUMO2, PLEKHA5, CTC-281F24.2, MAP2, RP11-262M14.2, CCDC25, ORC4, CFDP1, RP11-73B8.2, IGFBPL1, RFX4, KALRN, STMN1, ELAVL4, ZDHHC22, AP002884.2, RP11-529A4.4, TMSB15A, CSRP2, WASF3,
MORN4, SEMA6A, CHCHD3, RND2, HSPD1P11, ARL3, SNRPN, RP11-196G11.1, OPHN1, ELAVL2, BEX5, RPGRIP1L, TEX26, TUBA1C, LINC02210, IGDCC3, ST6GALNAC3, RFX3, RAET1K, PDE11A, KIF3A, HSPE1P26, LRRN1, H3-3A, PTPRD,
CACNB1, FAM184A, SRRM4, MTATP8P2, ZNF462, SRP14, RPL21, MRPL42, CNPY1, RAB3C, FAT3, FAM161A, LDHB, ZNF8, OR1X1P, RP11-142C4.5, EIF1B, ZC2HC1A, SYT4, ETF1P2, CDKL5, DYNLT2B, CNKSR3, WNK3, DISP3,
TYRO3, GABRB3, TMSB4XP4, RP11-588L15.1, POU3F2, CRYBB2P1, CNIH4, TCEAL8, RP11-710M11.1, RNF175, KLHDC8A, CEMP1, HIKESHI, WDR54, USP44, C18orf32, TMEM169, EXTL2, SINHCAF, ATP5MJ, MAP6, FIGN, LRIG2, SNRPB2, HDAC2,
C11orf58, PBX1, EN1, EN2, RP11-618P17.4, NCAM1, CRIPTO, LSAMP, CDH6, TMEM256, CTC-487M23.8, NREP, AC066692.3, QKI, RP11-1021N1.1, SRP9, GULP1, CAP2P1, TMEM258, CIB2, SALL2, CAMTA1, CADM2, PLPPR5, TEKT2,
TOX3, TERF1, TET1, RUFY3, ZNF630, L2HGDH, TCF7L1, KIAA0408, EFCAB11, BET1, GTF2IP1, CRIPTOP7, SOX2, PSMC6, STOX2, POLR3G, ATOH1, RP11-19N8.2, HSPE1P10, FUNDC1, MGST3, ZBTB8A, CAMKV, TPI1, ZDHHC8BP,
RP11-382A20.3, TMEM98, GET1, TCEAL7, PAK1, ATCAY, KCNQ2, FAM197Y9, KCNT2, MARCKSL1, ARHGDIG, EFR3B, AC111200.2, DPYSL4, FBXO21, PJA2, GMEB1, KPNA5, MAP1B, EDNRB, CACNG7, HNRNPDL, CTNND2, NME6, NDUFS5,
DCP1A, AGO1, SHH, PPATP1, CCDC167, NKAIN4, CRIPTO3, MAGEH1, MTCO3P12, RPL26P30, C16orf46, SNRPE, ADGRL3, HMGN2P18, NUDT10, SYT1, PSTK, KIF21A, SPC25, LRRC4C, EIF3KP3, SPSB4, TMEM130, MEST, SARNP,
CUX2, LONRF1, SPINK9, COX7A2, SSTR2, LIFR, DNAJC18, FRRS1L, RP11-236F9.2, MOB4, CRYGEP, DPY30, EFNA2, FNBP1L, FTLP6, RSPRY1, MKRN3, DCLK1, TMEM132D, SYT13, PNMA2, RPAIN, SYT2, RP11-626I20.1, STMN2,
AC073052.1, CHD7, AGPAT4, GRIN2A, NCALD, KCNF1, MED15P9, ATP5MC2, PTPRO, SMIM8, AC002429.5, LHFPL5, RP11-390M11.1, PEX5L, ARR3, CACHD1, RASL11B, NDUFB4, SHC2, GJA4, GPM6B, B3GAT1, XKR4, SLC7A3, POLR3K

Transcription factor: ZMAT4 (zinc finger matrin-type 4)
